Organism: Homo sapiens
Source: Harmonizome dataset DepMap CRISPR Gene Dependency
Set type: cell line
Association: gene-cell line associations by sensitivity of cell line to gene knockdown
Measurement: relative cell proliferation

Genes (173):
TUBAL3, ORAI2, PRAM1, BARHL1, QSOX1, DEFB112, FBXL7, SLC29A4, FOXI2, PRSS50, CHUK, KSR2, ADAP1, KIAA0930, GPRIN3, GGA1, EEIG1, MAGEB4, OLFML2A, SLC35G6, XAGE2, TMEM87A, ZNF124, SPATC1L, H1-7,
TIPE1, CD151, UGT3A2, PIGQ, TMEM59L, RNASE7, EFEMP2, CHMP1A, GIT1, NECTIN4, IFI27L1, CCL2, FEM1A, EPG5, IKBKG, C2orf78, RHBDL3, SPDYE4, SYT9, STAP2, RAB42, SLC16A5, BCL2L2, FAM161B, KCNJ4,
CAPN5, NEIL3, KLF4, OGDHL, SAMD14, PPHLN1, SSR3, VPS33B, ASB13, PIGU, PLTP, SSR2, ANGPTL2, C2CD4A, FCRL6, NCR3, OR13D1, SLC16A14, AMT, HELZ2, TRIM10, OR10J5, SSR1, EXTL1, POTEF,
OR2B11, GALP, ATF5, CSDC2, MGLL, UBB, ASCC1, BLM, ATP1B2, COMMD4, LRIT3, KRT72, CCL7, ESRRA, ERMP1, FNDC3B, TIAM2, RADIL, ICOSLG, LCE1B, FAM120A, DLG1, PPP1R26, EML3, ADAT2,
IGFALS, MRGPRX3, ZNF285, RTN1, VRTN, TMEM132E, COPRS, CCDC106, C1QC, TMEM151A, PRAMEF11, LKAAEAR1, ZNF674, CMPK2, LCE3C, SEMA3G, MICU3, GPR62, USB1, MYO9B, FNDC9, RAPGEFL1, GAA, IFT140, THBS3,
LOC391003, PARVG, PRR22, ARF6, GPR6, HSPB2, WBP1L, PHETA1, ZNF226, CAMSAP1, CTC1, GPR149, ZNF513, HSF4, FRRS1L, GGCX, S1PR4, ADGRB1, OR1K1, XKR4, OGFOD1, CPNE7, NOXRED1, STK36, FGF11,
ATP6V0E1, LCE3D, SNX4, CPA2, TMEM98, ZP2, ZNF865, ZNF142, ZNF71, TAT, ZNF200, GMEB2, SIPA1, IHO1, PSG9, GPBP1L1, H2BC3, STT3A, PFDN4, LTBP2, ZWILCH, WASF2, PPY

Set: H376
Oral Cavity Squamous Cell Carcinoma cell line (Cancer Dependency Map)
Link: https://depmap.org/portal/cell_line/ACH-001510
